Syntrophus aciditrophicus SB: curated Gene Ontology annotations
Source: UniProt-GOA
Evidence codes: EXP inferred from experiment; IDA direct assay

benzoyl-CoA catabolic process (biological process, GO:1901788)
- bamA (6-oxocyclohex-1-ene-1-carbonyl-CoA hydrolase): involved in, IDA PMID:18312395

protein tetramerization (biological process, GO:0051262)
- SYNAS_02210 (Cyclohexane-1-carbonyl-CoA dehydrogenase): involved in, IDA PMID:23667239
- SYNAS_02220 (Cyclohex-1-ene-1-carbonyl-CoA dehydrogenase): involved in, IDA PMID:23667239

6-hydroxycyclohex-1-ene-1-carboxyl-CoA hydratase activity (molecular function, GO:0018807)
- bamA: enables, EXP PMID:18312395

citrate synthase activity (molecular function, GO:0036440)
- SYNAS_14740 (Citrate (Re)-synthase): enables, EXP PMID:23378508

flavin adenine dinucleotide binding (molecular function, GO:0050660)
- SYNAS_02210: enables, IDA PMID:23667239
- SYNAS_02220: enables, IDA PMID:23667239

hydrolase activity, acting on carbon-carbon bonds, in ketonic substances (molecular function, GO:0016823)
- bamA: enables, IDA PMID:18312395

oxidoreductase activity, acting on the CH-CH group of donors, with a flavin as acceptor (molecular function, GO:0052890)
- SYNAS_02210: enables, IDA PMID:23667239
- SYNAS_02220: enables, IDA PMID:23667239
